Organism: Homo sapiens
Source: Enrichr library DisGeNET
Set type: genes associated with a disease
Resource: https://www.disgenet.org

Genes (166):
HLA-B, MS4A1, HGF, ALK, IL10, EGFR, HLA-G, BCR, S100A14, XIAP, LINC00328, SLC6A2, IGH, CDK4, PROM1, HCP5, ERBB3, CSF2, ERBB2, MYC, MYCN, TSPO, IL2, KLK6, MLH1,
NOD2, S100B, EPHB1, CH25H, ROR1, MMP9, ITGA4, DDT, MCL1, CCL19, TP53, CDA, NFKB1, CD74, HSPA5, CD247, APRG1, RTEL1, SF3B1, FSHMD1A, PTGS2, IGHV1-69, CCDC54, CXCL10, STAT3,
MIR206, ING4, NRAS, HDAC4, TTR, BCL2, WIF1, VEGFA, IL4, AVP, ELK3, CRP, HSD17B2, CCL2, CDKN2A, POMC, NOTCH1, DCX, SOD1, KLK3, CYP17A1, IL1RN, ITIH4, GSK3B, MMRN1,
RET, ABCB1, FBN1, PGR, IDH1, KITLG, TYMS, ATXN1, IL32, TAC1, ALMS1, SST, LOC102723407, PSEN1, TH, APOE, HPRT1, FCMR, KRAS, MUC1, FLT3LG, RELB, PIN1, HBB, DVL1,
MUC16, B2M, TYR, TNFRSF25, MIR613, FCGR3B, BRAF, BRCA1, ESR1, AR, TUBB4A, DLL4, KRT20, DVL3, CHPT1, FCGR3A, TNF, S100A7A, CCL4, DHDDS, CD38, ELAVL2, SELE, HLA-C, MIR532,
MC1R, BCL2L11, PDGFRB, MDM2, DVL2, BMPR2, SETD2, CRH, CFH, IFNG, IL1R1, IGF1R, IL4R, TRPV1, CD1B, SDC1, UBE2B, TGFA, NBR1, PPIA, CYP2A6, TGFB1, PIK3CA, IL18, IGHV3OR16-7,
SPA17, LAMC2, AREG, ABL1, IL6, BIRC3, PTPRC, TGFB2, ATF7IP, RBBP8, AKT1, FHIT, PECAM1, IGHV3-69-1, SDHD, ZAP70

Gene set: Progressive Neoplastic Disease
